Organism: Mus musculus
Source: MSigDB 2026.2.Mm, GO biological process

Members (174):
Ezh2 Foxh1 Stat5b Sox17 Hmgcs2 Met Blvra Ass1 Itpr1 Car3 Upb1 Mir30a Ggt1 Pck2 Sco1 Zic3 Cadm1 Npc1 Foxa3 Pkd1 Ccnd1 Cps1 Mesp1 Gstk1 Hlx
Jarid2 Aacs Rara Sp3 Pcna Man2a1 Runx1 Rpgrip1l Ccdc40 Gak Ahr Cebpb Notch1 Hspa12a Med1 Prkcsh Igf2r Ephx1 Ugt1a1 Vtn Sp1 Notch2 Hes1 Cul3 Rb1cc1
Cebpg Asl Dnaaf1 Sod2 Gli3 Nf1 Gata6 Naglu Wnt1 Fabp1 Acadm Dbp Otc Foxm1 Xbp1 Srsf5 Hmox1 Cd2ap Icmt Cldn1 Ugt1a6b Ptcd2 Cp Hhex Cfc1
Errfi1 Zmpste24 Elk1 Smarca4 Sulf2 Ptch1 Onecut1 Pck1 Il6 Ahdc1 Tat Pdx1 Nodal Mks1 Aurka Ugt1a7c Itga2 Serpina10 Pnpt1 Prox1 Rap1a Hpcal1 Slco1a6 Taf10 Upf2
Arf6 Ugt1a6a Prox2 Rhbdd3 Slc22a4 Ift88 Smad3 Cebpa Ihh Ada Cad Mpst Hp Hnf1a Tgfb1 Ucp2 Vwf Frzb Pkd2 Atf7 Ugt1a2 Ppdpf Proc Ccdc39 Ugt1a9
Gm16364 Reg1 Slco1b2 Tgfbr3 Nphp3 Atf2 Rps15 Hmbs Cited2 Wnt4 Klf1 Atg7 Ugt1a8 E2f8 Egfr Tet2 Rcbtb2 Sec63 Cpt1a Gfer Rpl32 Ccdc92 Bmp4 Nipbl Onecut2
Cdk5rap3 Il10 Ezh1 Jun Gli1 Hgf Aldh1a2 Slc7a5 E2f7 Hnf1b Csnk2a1 Acat1 Sox9 Mrtfb Slc22a5 Pik3ca Cyp1a1 Lsr Lipa Arv1 Rela Pcsk9 Baat Cobl

Gene set: GOBP_HEPATICOBILIARY_SYSTEM_DEVELOPMENT
hepaticobiliary system development
Exact source: GO:0061008
